microRNA set: GO0015793 glycerol transport
Species: Homo sapiens
Database: miEAA, miRWalk GO mature

microRNAs (2):
hsa-miR-375-3p hsa-miR-320a-3p
